# PPP1R3E

Organism: Homo sapiens
Source: miEAA, NPInter mature

microRNAs (22):
- hsa-miR-125a-3p
- hsa-miR-125b-5p
- hsa-miR-154-3p
- hsa-miR-186-3p
- hsa-miR-28-3p
- hsa-miR-296-3p
- hsa-miR-300
- hsa-miR-3139
- hsa-miR-331-3p
- hsa-miR-365a-3p
- hsa-miR-365b-3p
- hsa-miR-381-3p
- hsa-miR-431-5p
- hsa-miR-4319
- hsa-miR-4644
- hsa-miR-485-3p
- hsa-miR-487a-3p
- hsa-miR-487b-3p
- hsa-miR-493-5p
- hsa-miR-532-3p
- hsa-miR-539-3p
- hsa-miR-708-3p
